# HP_HIGH_HYPERMETROPIA

Organism: Homo sapiens
Source: MSigDB 2026.2.Hs, Human Phenotype Ontology

High hypermetropia. A severe form of hypermetropia with over +5.00 diopters. [HPO_CONTRIBUTOR:DDD_ncarter, https://orcid.org/0000-0003-0986-4123]

Members (74):
RERE GTF2I OGT BAZ1B FKBP6 NCF1 FZD5 NMNAT1 GJA1 OTX2 SMAD4 DNAJC30 TBL2 TAOK1 EIF4H CRB1 SPEN PDPN CLIP2 LIMK1 HIVEP2 BLOC1S3 LRMDA RMRP PRKCZ
RPGRIP1 CSTA METTL27 MED25 GTF2IRD2 IFT43 HSPG2 SLC6A6 TMEM270 AHR ALDH1A3 TOMM7 TMEM98 LCA5 TGM5 ELN KCNAB2 PRSS56 RFC2 TUBB4B IFT122 RAI1 PIK3R1 MFRP WDR35
SOX2 WDR19 ARV1 STX1A UBE4B FGF3 GABRD VPS37D IFT52 CASZ1 RAX BEST1 SKI LUZP1 SIX6 CNNM4 PAN2 PRDM16 IFT140 BUD23 MMP23B GTF2IRD1 HYAL2 ZMYM2

Exact source: HP:0008499
